Organism: Rattus norvegicus
Source: Gene Ontology annotations
Aspect: biological process
Evidence codes: IBA biological aspect of ancestor; IEA electronic annotation; IMP mutant phenotype; ISO sequence orthology; ISS sequence or structural similarity

Genes annotated directly (6):
- Slc1a4 (solute carrier family 1 member 4): involved in, ISO
- Slc7a11 (solute carrier family 7 member 11): involved in, IEA; ISO
- Slc7a9 (solute carrier family 7 member 9): involved in, ISS; IBA; IEA; ISO
- Slc3a1 (solute carrier family 3 member 1): involved in, IEA; ISO
- Slc7a13 (solute carrier family 7 member 13): involved in, IEA; ISO
- Ctns (cystinosin, lysosomal cystine transporter): acts upstream of or within, ISO | involved in, IMP PMID:26482480; ISO

Shown not to apply (1):
- Slc1a4 : involved in, ISO

GO term: L-cystine transport
The directed movement of L-cystine (also known as dicysteine) into, out of or within a cell, or between cells, by means of some agent such as a transporter or pore.
Identifier: GO:0015811
Parent terms: is a sulfur amino acid transport; is a neutral amino acid transport; is a L-amino acid transport; is a modified amino acid transport
